Organism: Rattus norvegicus
Source: Rat Genome Database disease ontology annotations
Evidence codes: ISO sequence orthology

Genes annotated directly (1):
- Smpd1 (sphingomyelin phosphodiesterase 1): ISO from ClinVar PMID:14681755

Disease: Niemann-Pick Disease, Intermediate, Protracted Neurovisceral
Identifier: DOID:9004942
Parent terms: is a Niemann-Pick disease type A
